adrenomedullin binding
Rattus norvegicus, Gene Ontology annotations

Binding to adrenomedullin (AM).

Identifier: GO:1990409
Synonyms: AM binding
Parent terms: is a calcitonin family binding
Aspect: molecular function
Evidence codes: ISO sequence orthology; ISS sequence or structural similarity

Genes annotated directly (2):
- Calcrl (calcitonin receptor like receptor): enables, ISO
- Ramp2 (receptor activity modifying protein 2): enables, ISO

Complexes and other annotated entities (1):
- Adrenomedullin receptor AM2 complex: enables, ISS
